Berger disease
Homo sapiens, Enrichr library Rare Diseases AutoRIF ARCHS4 Predictions

Set type: genes associated with a disease
Resource: https://amp.pharm.mssm.edu/geneshot/

Genes (200):
ABCD1 ABTB2 ACOD1 ACP2 ACP5 ACSL1 ADORA2A AMPD3 ANAPC2 AP5B1 APOC1 ARAP1 ARHGAP31 ARHGEF10L ARHGEF11 ARHGEF2 ATF5 B4GALT5 BCL3 C1QA C1QC C2 C4A CCR5 CCRL2
CD163 CD274 CD4 CD40 CD68 CEBPB CFB CH507-9B2.1 CHMP4B CLCN7 CREG1 CSF1R CTSB CTSD CTSZ CXCL16 CYP27A1 DHX58 DNM2 DOT1L DRAM1 EHBP1L1 EHD1 ELF4 ELL
EMILIN2 EPOP FBRS FCGRT FLVCR2 FOLR2 FOSL2 FTL FURIN GAA GAK GM2A GNAI2 GPR84 GRAMD1A GRINA GRN HCK HELZ2 ICAM1 IER3 IFI30 IFNGR2 IGF2R IL10RA
IL13RA1 IL1RN IL27 INSIG1 IRAK2 IRF5 ISY1-RAB43 KHNYN LACTB LAMP1 LAP3 LGALS9 LGMN LILRB2 LILRB4 LILRB5 LITAF MAFG MAN2B1 MAPKAPK2 MAT1A METRNL MGAT1 MINK1 MMP19
MMP9 MOB3C MOGS MSC MYO9B N4BP1 NAGLU NFKB1 NFKB2 NFKBIE NINJ1 NIPAL4 NPL NUCB1 OASL OGFR OSCAR PARP10 PARP12 PFKFB3 PIK3AP1 PIK3R5 PILRA PIM3 PLAUR
PLEKHM2 PLEKHO2 PNPLA6 PPARD PRKCD PSAP PTPN1 RAB20 RAB35 RAB5C RAB7B RAPGEF1 RELB REXO1 RIPK1 RNASE1 RNF19B RXRA SBNO2 SDF4 SELENOP SEPTIN9 SIGLEC1 SIGLEC9 SIRPA
SLAMF7 SLC15A3 SLC2A6 SLC43A2 SLC66A2 SLCO2B1 SOCS1 SOCS3 SOD2 SPHK1 SPI1 SPSB1 SQOR SRC STAB1 STAT6 STK40 TBC1D2B TCIRG1 TGOLN2 TICAM1 TJP2 TLR2 TMBIM1 TMEM127
TMEM259 TMEM51 TMEM63B TNFAIP2 TNFRSF14 TNFRSF1B TNIP1 TOM1 TPCN1 TPP1 TRAF1 TRIM25 TRIP10 TYMP UNC93B1 UPF1 USF2 USP12 VASP VSIG4 WDR81 XXBAC-BPG116M5.17 ZC3H12A ZDHHC5 ZNF710
